# right ventricular cardiac muscle tissue morphogenesis (GO:0003221)

Organism: Mus musculus
Source: miEAA, GO Annotations indirect mature

microRNAs (9):
- mmu-miR-92a-3p
- mmu-miR-17-5p
- mmu-miR-19b-3p
- mmu-miR-200b-3p
- mmu-miR-125b-1-3p
- mmu-miR-19a-3p
- mmu-miR-20a-5p
- mmu-miR-200c-3p
- mmu-miR-130a-3p
